GO term: ureter urothelium development
Species: Macaca mulatta
Database: Gene Ontology annotations
Description: The process whose specific outcome is the progression of the urothelium of the ureter over time, from its formation to the mature structure. The urothelium is an epithelium that makes up the epithelial tube of the ureter.
Identifier: GO:0072190
Synonyms: ureter epithelium development
Parent terms: is a epithelium development; part of ureter development
Aspect: biological process
Evidence codes: IEA electronic annotation

Genes annotated directly (2):
- OSR1 (odd-skipped related transcription factor 1): involved in, IEA
- SOX9 (SRY-box transcription factor 9): involved in, IEA
